GO term: left ventricular cardiac muscle tissue morphogenesis
Species: Sus scrofa
Database: Gene Ontology annotations
Description: The process in which the anatomical structures of left cardiac ventricle muscle are generated and organized.
Identifier: GO:0003220
Synonyms: left ventricular myocardium morphogenesis
Parent terms: is a ventricular cardiac muscle tissue morphogenesis; part of cardiac left ventricle morphogenesis
Aspect: biological process
Evidence codes: IEA electronic annotation

Genes annotated directly (2):
- EDNRA (endothelin receptor type A): involved in, IEA
- SMAD4 (SMAD family member 4): involved in, IEA
